TC-YIK
Homo sapiens, Harmonizome dataset GDSC Cell Line Gene Expression Profiles

A immortal human uterine cervix-derived cell line cell that has the characteristics: Integrating HPV16, neurosecretory granules(+) (Cell Line Ontology, CLO_0050913)

Set type: cell line
Association: gene-cell line associations by differential expression of gene across cell lines
Measurement: gene expression by microarray

High expression (329):
GFRA3, GCK, GAST, ERO1B, INS, ETFDH, HIGD1A, LRRC42, TDP2, KL, MLYCD, SCGN, CACNA2D1, GABRA2, PAX4, PPP1R1A, SLC7A9, CALCR, CHGA, GUCY2C, TPST2, COX11, PCSK1N, TSPAN2, KCNJ6,
TMPRSS6, RNF8, FFAR2, ACOT13, GC, TM2D3, MEP1B, DHRS12, SERINC1, NEUROD1, TTR, THRB, ASCC3, ACF, MYO3A, KIAA0319, PLAGL1, USP27X, RIMBP2, HILPDA, SLC37A4, MAN1A1, ARF5, APOC3, CACNB2,
F7, SPAG4, DPEP1, SI, SPAG16, OR7E47P, IGSF1, F10, MIA2, CCNC, MMUT, VWA5A, UNC13B, UBL3, RAB26, DNALI1, IL25, ANGEL1, SMC2, SLC16A10, KCTD12, SERPINA10, EPHX2, COA3, PEX7,
SHOX2, PGAM2, ST8SIA3, RGS4, TM4SF5, KPNA5, DUSP26, SF3B5, SOX1, RNF146, SATL1, MYL7, MID1, BCAT2, IL20RA, BLMH, PTPRK, PSMG2, NDUFA5, IL17RB, ABCC8, CRYBA2, CYP2A6, PFKFB4, ZKSCAN1,
PBX3, PTBP2, SLC12A1, CLDN18, PLA2G12A, LRP2BP, EFCC1, GBA3, CPLX3, RAI2, IFNAR1, CRNKL1, SLC29A1, FSHR, FBXL4, KLHL3, PAX6, PARVB, RAX, TPH1, MGAT4A, SESN1, PIGP, PLA2G1B, CCDC28A,
RAB33B, AMBP, WFS1, PHF3, PDZRN3, SYCP2, ST6GALNAC4, HYMAI, ACAA2, LRRC31, CKMT2, FAM90A1, SMPDL3A, INSM1, ABCA5, SOAT1, ELP4, LMBRD1, SSTR3, COX6A2, SPOCK3, GNAT3, MRPL13, ACVR1B, HSP90AB1,
TCP11, MYL3, WDR45B, SLC18A1, ANKS1B, C2CD5, BACE1, NEMF, SLC30A9, ATP8A1, SLC9D1, NPC1L1, MPPED1, ITIH1, ATP5F1A, LMAN1, UGT8, ABAT, RBP4, GAD2, CISD1, HPN, SCIN, SAP18, MCOLN3,
PDK1, SCAPER, KCNH6, SEC14L5, FAM8A1, QDPR, DDC, MMRN1, TMEM59, GPD1, PPY, OXT, LPO, PDK4, ECI2, SDCCAG8, FAM13A, MLN, ENOSF1, TSPYL4, MCHR1, DEPTOR, AKAP11, CCNB1IP1, CHGB,
ARHGEF9, STXBP5L, ONECUT2, RUFY2, CADPS, MARCHF8, VIL1, FGF14, PBLD, GJA10, GAREM1, LOC441204, FXYD1, DTX3, GIPC2, ENPP4, HSF4, AGT, PDE3B, ADCYAP1R1, UBR2, LIMS1, PRKCD, ADH6, ATP7B,
MATCAP2, OR10J1, ASGR2, NDUFA10, MAPRE3, OR2C1, NR3C2, FBXO17, ANXA13, PDHB, BNIP3, GNAS, WASF3, GSC2, PRODH2, NOS2, PPP1R3C, SH3GL3, ATP6V1A, ABT1, FIG4, C1QL1, PRDX3, TM4SF4, DLEU1,
RXFP3, SLC38A3, MAML3, PRDM16, SLC30A10, NPAS3, CHD7, PLEKHB1, GPX5, COL9A1, TESMIN, CACNA1A, PCK1, NRN1, NKX2-2, GRPR, NOCT, SERPINA6, IGLC2, PALS2, SLC16A8, MRM1, HNF4G, TMEM176B, CYP4F3,
LMO1, CYB5R4, SSTR2, PDZK1, KCNJ3, NDUFB3, PROC, COMMD8, NDUFS3, SUCLA2, BTD, NELFCD, MANEA, NDUFV2, GYPE, PDCD2, PCSK1, CDH9, RCAN3, KLHDC3, CDX4, HCN4, CAMK2B, FGF6, DIO1,
RAB3D, MED9, CD164, ARHGEF10L, GNAO1, TXNL4A, HAP1, ATP6V1B2, SERBP1, LDHC, AQP8, PDE8B, SLC6A6, SCG5, CYP4F2, RPL7A, UCHL3, WBP4, CD1E, PTPRT, GRIK4, AKAP9, CTRC, BTN2A1, RNF186,
HOXA10, CELF3, DZIP3, PDK3

Low expression (147):
- STK17A (serine/threonine kinase 17a)
- STX5 (syntaxin 5)
- PCNX1 (pecanex 1)
- ACSL3 (acyl-CoA synthetase long chain family member 3)
- SNAPC1 (small nuclear RNA activating complex polypeptide 1)
- MYO9B (myosin IXB)
- PLEKHM2 (pleckstrin homology and RUN domain containing M2)
- PIAS3 (protein inhibitor of activated STAT 3)
- BICD2 (BICD cargo adaptor 2)
- MICALL1 (MICAL like 1)
- MORC2 (MORC family CW-type zinc finger 2)
- PEA15 (proliferation and apoptosis adaptor protein 15)
- OGFOD1 (2-oxoglutarate and iron dependent oxygenase domain containing 1)
- NQO2 (N-ribosyldihydronicotinamide:quinone dehydrogenase 2)
- NR1H2 (nuclear receptor subfamily 1 group H member 2)
- CDK2AP2 (cyclin dependent kinase 2 associated protein 2)
- LITAF (lipopolysaccharide induced TNF factor)
- RPS6KA4 (ribosomal protein S6 kinase A4)
- TUT7 (terminal uridylyl transferase 7)
- SMYD5 (SMYD family member 5)
- CEBPB (CCAAT enhancer binding protein beta)
- TMUB2 (transmembrane and ubiquitin like domain containing 2)
- MED15 (mediator complex subunit 15)
- ZNF91 (zinc finger protein 91)
- STX6 (syntaxin 6)
- SNTA1 (syntrophin alpha 1)
- OSBPL8 (oxysterol binding protein like 8)
- ATP6V0A2 (ATPase H+ transporting V0 subunit a2)
- MAL (mal, T cell differentiation protein (MAL blood group))
- ADCY7 (adenylate cyclase 7)
- TNK2 (tyrosine kinase non receptor 2)
- FLNA (filamin A)
- LMNB2 (lamin B2)
- CDH6 (cadherin 6)
- SETD3 (SET domain containing 3, actin N3(tau)-histidine methyltransferase)
- IKBKG (inhibitor of nuclear factor kappa B kinase regulatory subunit gamma)
- BAP1 (BRCA1 associated deubiquitinase 1)
- SAT1 (spermidine/spermine N1-acetyltransferase 1)
- SP100 (SP100 nuclear body protein)
- CLIC4 (CLIC family member 4)
- SHC1 (SHC adaptor protein 1)
- SLC7A11 (solute carrier family 7 member 11)
- HMG20B (high mobility group 20B)
- PKP4 (plakophilin 4)
- IDUA (alpha-L-iduronidase)
- KIF1C (kinesin family member 1C)
- SCAMP4 (secretory carrier membrane protein 4)
- LAX1 (lymphocyte transmembrane adaptor 1)
- ZDHHC18 (zDHHC palmitoyltransferase 18)
- CD9 (CD9 molecule)
- NINJ1 (ninjurin 1)
- MTCL1 (microtubule crosslinking factor 1)
- LUZP1 (leucine zipper protein 1)
- SMURF2 (SMAD specific E3 ubiquitin protein ligase 2)
- ATF7IP (activating transcription factor 7 interacting protein)
- FZD2 (frizzled class receptor 2)
- TAF7 (TATA-box binding protein associated factor 7)
- EFNA4 (ephrin A4)
- MSTO1 (misato mitochondrial distribution and morphology regulator 1)
- GTF3C5 (general transcription factor IIIC subunit 5)
- DDX6 (DEAD-box helicase 6)
- NOTCH2NLA (notch 2 N-terminal like A)
- PAK2 (p21 (RAC1) activated kinase 2)
- MSX2 (msh homeobox 2)
- MARCHF7 (membrane associated ring-CH-type finger 7)
- NDUFS7 (NADH:ubiquinone oxidoreductase core subunit S7)
- CHSY1 (chondroitin sulfate synthase 1)
- CSNK1G2 (casein kinase 1 gamma 2)
- PYGB (glycogen phosphorylase B)
- IER2 (immediate early response 2)
- UBTD1 (ubiquitin domain containing 1)
- CEP85 (centrosomal protein 85)
- YARS1 (tyrosyl-tRNA synthetase 1)
- KCMF1 (potassium channel modulatory factor 1)
- SLC38A1 (solute carrier family 38 member 1)
- MTHFSD (methenyltetrahydrofolate synthetase domain containing)
- WIZ (WIZ zinc finger)
- INPP5E (inositol polyphosphate-5-phosphatase E)
- ZBTB22 (zinc finger and BTB domain containing 22)
- IER5 (immediate early response 5)
- AGO2 (argonaute RISC catalytic component 2)
- MYCL (MYCL proto-oncogene, bHLH transcription factor)
- STN1 (STN1 subunit of CST complex)
- ANO10 (anoctamin 10)
- CUX1 (cut like homeobox 1)
- LGALS1 (galectin 1)
- POLRMT (RNA polymerase mitochondrial)
- CCDC92 (coiled-coil domain containing 92)
- ZHX2 (zinc fingers and homeoboxes 2)
- PORCN (porcupine O-acyltransferase)
- DHX8 (DEAH-box helicase 8)
- PSMD3 (proteasome 26S subunit, non-ATPase 3)
- FZD4 (frizzled class receptor 4)
- SCHIP1 (schwannomin interacting protein 1)
- ZNF217 (zinc finger protein 217)
- TNFRSF1A (TNF receptor superfamily member 1A)
- SH3BP4 (SH3 domain binding protein 4)
- EEF1D (eukaryotic translation elongation factor 1 delta)
- TRPM3 (transient receptor potential cation channel subfamily M member 3)
- CARS1 (cysteinyl-tRNA synthetase 1)
- GAPDHS (glyceraldehyde-3-phosphate dehydrogenase, spermatogenic)
- CDC27 (cell division cycle 27)
- NAA10 (N-alpha-acetyltransferase 10, NatA catalytic subunit)
- CLCF1 (cardiotrophin like cytokine factor 1)
- SRGAP2 (SLIT-ROBO Rho GTPase activating protein 2)
- DDIT4 (DNA damage inducible transcript 4)
- ACSL1 (acyl-CoA synthetase long chain family member 1)
- MIS12 (MIS12 kinetochore complex component)
- ZFAND5 (zinc finger AN1-type containing 5)
- FAM76A (family with sequence similarity 76 member A)
- IFITM1 (interferon induced transmembrane protein 1)
- TIMM50 (translocase of inner mitochondrial membrane 50)
- ARL4C (ARF like GTPase 4C)
- CANT1 (calcium activated nucleotidase 1)
- PPP1R15A (protein phosphatase 1 regulatory subunit 15A)
- CDC42SE1 (CDC42 small effector 1)
- TCIRG1 (T cell immune regulator 1, ATPase H+ transporting V0 subunit a3)
- MOSPD1 (motile sperm domain containing 1)
- PLAT (plasminogen activator, tissue type)
- JOSD1 (Josephin domain containing 1)
- RELA (RELA proto-oncogene, NF-kB subunit)
- TCF3 (transcription factor 3)
- PLA2G15 (phospholipase A2 group XV)
- RNF31 (ring finger protein 31)
- RNH1 (ribonuclease/angiogenin inhibitor 1)
- MFN2 (mitofusin 2)
- ZNHIT2 (zinc finger HIT-type containing 2)
- RNF25 (ring finger protein 25)
- ZNF134 (zinc finger protein 134)
- ART1 (ADP-ribosyltransferase 1)
- PDXK (pyridoxal kinase)
- EIF1AY (eukaryotic translation initiation factor 1A Y-linked)
- DUSP14 (dual specificity phosphatase 14)
- ARHGEF2 (Rho/Rac guanine nucleotide exchange factor 2)
- NSDHL (NAD(P) dependent 3-beta-hydroxysteroid dehydrogenase NSDHL)
- KPNA6 (karyopherin subunit alpha 6)
- MARS1 (methionyl-tRNA synthetase 1)
- BNIP2 (BCL2 interacting protein 2)
- CEP72 (centrosomal protein 72)
- VPS4A (vacuolar protein sorting 4 homolog A)
- NFIC (nuclear factor I C)
- ZFP36L1 (ZFP36 like 1 zinc finger CCCH-type)
- RCAN1 (regulator of calcineurin 1)
- BGLAP (bone gamma-carboxyglutamate protein)
- CDC34 (cell division cycle 34, ubiquitin conjugating enzyme)
- BMP2K (BMP2 inducible kinase)
- CDR2 (cerebellar degeneration related protein 2)
